Organism: Homo sapiens
Source: Harmonizome dataset GeneSigDB Published Gene Signatures
Set type: PubMedID
Association: gene-PubMedID associations by PubMedID of publication reporting gene signature
Measurement: association by data aggregation

Genes (31):
- PRPS2 (phosphoribosyl pyrophosphate synthetase 2)
- IFI30 (IFI30 lysosomal thiol reductase)
- HSPA1A (heat shock protein family A (Hsp70) member 1A)
- CD74 (CD74 molecule)
- HOXD8 (homeobox D8)
- GADD45A (growth arrest and DNA damage inducible alpha)
- ELMO3 (engulfment and cell motility 3)
- CALM1 (calmodulin 1)
- UOX (urate oxidase (pseudogene))
- PRDX1 (peroxiredoxin 1)
- NCOR1 (nuclear receptor corepressor 1)
- UBA3 (ubiquitin like modifier activating enzyme 3)
- AFP (alpha fetoprotein)
- NHERF1 (NHERF family PDZ scaffold protein 1)
- ETS1 (ETS proto-oncogene 1, transcription factor)
- ASH1L (ASH1 like histone lysine methyltransferase)
- FOXC1 (forkhead box C1)
- PRKAR1B (protein kinase cAMP-dependent type I regulatory subunit beta)
- MYRIP (myosin VIIA and Rab interacting protein)
- IKBKG (inhibitor of nuclear factor kappa B kinase regulatory subunit gamma)
- RAB3D (RAB3D, member RAS oncogene family)
- LBH (LBH regulator of Wnt signaling pathway)
- UBE2B (ubiquitin conjugating enzyme E2 B)
- SOD1 (superoxide dismutase 1)
- ARHGAP5 (Rho GTPase activating protein 5)
- HSP90AB1 (heat shock protein 90 alpha family class B member 1)
- HSPA1B (heat shock protein family A (Hsp70) member 1B)
- BTG1 (BTG anti-proliferation factor 1)
- MCL1 (MCL1 apoptosis regulator, BCL2 family member)
- RFX3 (regulatory factor X3)
- CD55 (CD55 molecule (Cromer blood group))

Set: 16322246-Table1
Study: PMID:16322246
Link: http://genesigdb.org/genesigdb/signaturedetail.jsp?signatureId=16322246-Table1
